MP:0005078 abnormal cytotoxic T cell physiology
Mus musculus, Enrichr library MGI Mammalian Phenotype 2017

Set type: genes associated with a phenotype

Genes (33):
B2m, Batf3, Bcl10, Bcl3, Cd27, Cd8a, Cd8b1, Ctsc, Ebag9, Erap1, Fasl, Fas, HLA-G, Ifnar2, Ifng, Ifngr1, Ifngr2, Il2, Itgal, Ly75, Pdcd1lg2, Psmb10, Ptprcap, Rab27a, Relb,
Serpinb9, Stat6, Stx11, Tap2, Tapbp, Tnf, Tnfrsf9, Tnfsf9
